# ezetimibe

Organism: Homo sapiens
Source: Probes & Drugs

Targets (21):
- ABCB11 (ATP binding cassette subfamily B member 11): cellular pActivity 4.25
- ADORA3 (adenosine A3 receptor): biochemical pActivity 5.2
- ADRA1A (adrenoceptor alpha 1A): cellular pActivity 5.0
- ANPEP (alanyl aminopeptidase, membrane): other
- CHRM1 (cholinergic receptor muscarinic 1): cellular pActivity 5.34
- CYP3A4 (cytochrome P450 family 3 subfamily A member 4): biochemical pActivity 4.9
- DRD1 (dopamine receptor D1): biochemical pActivity 4.53
- KCNH2 (potassium voltage-gated channel subfamily H member 2): biochemical pActivity 4.8
- LMNA (lamin A/C): biochemical pActivity 8.25
- NPC1L1 (NPC1 like intracellular cholesterol transporter 1): inhibitor; biochemical pActivity 6.66; drug target
- NPSR1 (neuropeptide S receptor 1): biochemical pActivity 5.3
- OPRM1 (opioid receptor mu 1): biochemical pActivity 4.86
- PGR (progesterone receptor): biochemical pActivity 4.61
- PNLIP (pancreatic lipase): covalent
- PTGS1 (prostaglandin-endoperoxide synthase 1): biochemical pActivity 5.17
- RORC (RAR related orphan receptor C): biochemical pActivity 4.93
- SLC10A1 (solute carrier family 10 member 1): biochemical pActivity 4.6
- SLC6A2 (solute carrier family 6 member 2): biochemical pActivity 4.62
- SLC6A3 (solute carrier family 6 member 3): biochemical pActivity 4.71
- SOAT1 (sterol O-acyltransferase 1): inhibitor
- TBXA2R (thromboxane A2 receptor): cellular pActivity 5.12
